Organism: Homo sapiens
Source: Gene Ontology annotations
Aspect: molecular function
Evidence codes: EXP inferred from experiment; IBA biological aspect of ancestor; IDA direct assay; IEA electronic annotation

Genes annotated directly (3):
- ALPL: enables, IDA PMID:12162492; IDA PMID:2220817; IEA
- PDXP: enables, IDA PMID:14522954; IDA PMID:8132548; IEA; IBA
- PHOSPHO2: enables, EXP PMID:16054448; IEA

GO term: pyridoxal phosphatase activity
Catalysis of the reaction: pyridoxal 5'-phosphate + H2O = pyridoxal + phosphate.
Identifier: GO:0033883
Parent terms: is a phosphatase activity
